Organism: Xenopus tropicalis
Source: Alliance of Genome Resources disease annotations
Evidence codes: IEA electronic annotation

Associated genes (1):
- kcnk3 (potassium channel, two pore domain subfamily K, member 3): implicated via orthology, IEA based on KCNK3 (Hsa)

Disease: developmental delay with sleep apnea
An autosomal dominant intellectual developmental disorder characterized by hypotonia, global developmental delay, central and/or obstructive sleep apnea, and feeding difficulties that has material basis in heterozygous mutation in the KCNK3 gene on chromosome 2p23.
Identifier: DOID:0070717
Synonyms: DDSA
Parent terms: is a autosomal dominant intellectual developmental disorder
